Transcription factor: TBX18 (T-box transcription factor 18)
Species: Homo sapiens
Database: TransmiR v3, ChIP-seq

Level 1: binding at a predicted promoter (3):
- hsa-mir-652
- hsa-mir-12136
- hsa-mir-3978

Level 2: binding at a promoter supported by high-throughput data (1):
hsa-mir-6846
